arginine catabolic process
Homo sapiens, Harmonizome dataset GO Biological Process Annotations 2015

The chemical reactions and pathways resulting in the breakdown of arginine, 2-amino-5-(carbamimidamido)pentanoic acid. (Gene Ontology, GO_0006527)

Link: http://amigo.geneontology.org/amigo/term/GO:0006527
Set type: biological process

Genes (8):
- ARG1 (arginase 1)
- NOS3 (nitric oxide synthase 3)
- NOS1 (nitric oxide synthase 1)
- NOS2 (nitric oxide synthase 2)
- FAH (fumarylacetoacetate hydrolase)
- DDAH1 (dimethylarginine dimethylaminohydrolase 1)
- ASL (argininosuccinate lyase)
- DDAH2 (DDAH family member 2, ADMA-independent)
